# TSSK3 (testis specific serine kinase 3)

Organism: Homo sapiens
Source: KEA3, prePPI library
Content: binding partners predicted by PrePPI

Interacting proteins (252):
PRKD1, ROCK1, HDAC1, GRK2, PEAK1, SRPK2, CDK1, H2AX, PRKCZ, CSNK1E, LATS1, CDK3, BRSK2, NEK8, CDKL1, MAP3K3, NEK9, CDC7, STK24, FLT4, PDGFRA, AURKA, PRKCE, RBBP4, AMHR2,
CDKL3, MYLK3, TRIO, TRIM28, ERN1, LNX1, FLT1, AURKC, ALK, PAK4, PSKH2, IKZF3, GSK3A, MAP3K8, DAPK3, OIP5, BARD1, HSP90AA1, CCNB1, IKBKE, ERBB3, SCYL1, OBSCN, CDK15, KALRN,
MYLK, GLRA1, TRIB3, EHMT2, UBR2, RAD23B, MAP4K5, PTK2B, SPEG, CDK5R1, BUB1B, LIMK1, EPHA8, MAP4K1, CDK11A, PHKG1, PRKCB, RPS6KA6, TESK1, MAST2, LATS2, FGFR2, PPP1R27, CYLC1, CAMK2A,
IRAK1, EPHA1, MOS, ULK4, STK26, CSNK2A2, ASB10, STK25, RBCK1, TGFBR2, STAT1, CDC42BPG, AKT1, RET, STK3, ESPNL, PAK1, ZBTB25, RIN3, USH1G, CDK2, RPS6KB1, TTBK1, PRR30, REL,
COXFA4L3, TSSK4, PLK3, TNNI3K, SUN5, FUT9, KSR1, PRKACA, MAPK12, TSSK6, SGK2, PLK1, ERN2, CAMK2D, ASPG, PRKCA, RPS6KA2, CSNK1A1L, CD28, NTRK1, HSPA2, STK33, HIPK4, DYRK1B, TCF4,
PRKACB, WDR33, H1-6, DMPK, ATM, PRKAR2A, ASB16, STK32A, FGFR1, JAK3, BMX, AAK1, MAP3K14, CDK14, RPS6KB2, ILK, MAP3K10, NOTCH1, TAOK1, RPS6KA4, CCND3, TSSK3, CCNA2, CCNI, RPS6KL1,
STK16, GRK5, SIRT1, PIWIL2, PDPK1, WNK4, PRKAR1B, CAMKK1, TESK2, EGFR, GP2, PRKCG, MAP3K11, VPS52, BCR, SMAD4, ABTB2, CHEK1, MAP3K5, MAP3K6, EFHC2, CCNP, TGFBR1, PRKCQ, NEK6,
APP, MARK2, CSNK2A1, JAK1, CDK5R2, MAP3K19, PRKCI, ULK3, TSSK1B, ADAMTSL4, CCNE1, MAPK15, MAP3K2, HSP90AB1, PRKACG, ANKAR, TRIM9, CCNA1, TEC, MAP3K4, MAST4, CSNK1D, ASB15, BMPR1B, PDGFRB,
DCLK2, CAMKV, IGF1R, ITK, CDKN2A, MAP2K5, CATSPERG, CCND1, MARK4, STAT3, ASB1, MAPK8IP3, PTK6, PKN3, CDK13, MAP3K1, STK11, GRK1, TNP1, AKT3, MAPKAPK5, KIT, MAST1, LMNA, LCK,
DYRK1A, PLK5, PKN1, HSPA8, PHKG2, CDK9, TLE5, PSKH1, SRC, STKLD1, RIPK1, MAP2K7, MATK, GSK3B, CCND2, GGN, TSSK2, STK4, MAK, GOLGA2, PRKAA1, DCLK3, TNKS, PAK2, SRMS,
MAPK6, MAP2K3
